Organism: Homo sapiens
Source: Harmonizome dataset COSMIC Cell Line Gene Mutation Profiles
Set type: cell line
Association: gene-cell line associations by mutation of gene in cell line
Measurement: gene mutation by data aggregation

Genes (207):
ABCA7, ABCA9, ABCC9, ACSF2, ADGRF4, AHNAK2, ALCAM, ANAPC5, ANKRD13B, AP3D1, APCS, ARAP3, ARHGAP21, ARL16, ATAD2, BAG1, BBS4, BCHE, BEST3, BRWD3, BTG3, C1QTNF9, CACNA1C, CACNA1I, CATSPERB,
CCDC136, CCDC137, CCDC18, CDHR1, CEP126, CEP170, CEP290, CHST6, CNTN6, COL6A3, CPT1B, CRYBG1, CSPP1, CSTF2T, CUBN, CYP4F8, DCC, DDC, DNAH17, DNHD1, DYNC2I1, EDEM1, EIF3M, EIF5, EMD,
ENPEP, ESPN, ESX1, EXOC2, EXOC5, F5, FASTKD3, FBLN5, FBXO39, FBXO40, FBXW9, FGFR2, FHOD3, FOXP4, FRA10AC1, G3BP2, GABRP, GALNTL6, GGA3, GJA8, GLI4, GORASP2, GRIN2A, GTF3C3, HCN3,
HDAC4, HM13, HOOK2, HOOK3, KCNJ15, KCNN3, KIF18A, KLHL28, KRT33A, KRT76, LAMA4, LAMA5, LIG3, LIN7A, LRRC10, LRRC55, MCF2L, MEF2A, MEGF8, MLKL, MSI1, MYO18B, NALCN, NEBL, NET1,
NLRC5, NLRP1, NLRP14, NOS1AP, NRCAM, NRG1, NUP98, OCLN, OPHN1, OR10A5, OR2M7, OR8H3, OR8I2, OSBPL11, PAPPA2, PCDH19, PCDHA11, PCDHGC4, PCNX1, PDIA2, PDZD7, PGBD3, PHKB, PIGN, PIGR,
PKHD1L1, PLAG1, PLEK, PLEKHG2, PML, PPA1, PPAN, PPME1, PPP1R3A, PRDM14, PRKAA1, PROS1, PRPS1L1, PSG5, PSPC1, PTPN6, PTPRC, PUS7, RAC2, RANBP17, RAPH1, RASAL2, RCE1, RGMA, RIPPLY3,
RNF31, RRP8, RYR3, SACK1C, SCN3A, SECISBP2L, SEMA4G, SERPINE2, SH3RF2, SLC35E3, SLC8A2, SMC2, SOX13, SPAST, SPINK5, SRSF1, ST14, ST6GAL2, STAC2, STRC, SUN1, SYNE1, TERF1, TLE6, TMEM123,
TMEM39A, TNFRSF25, TP53, TREML1, TREML4, TRIM9, TRIQK, TSN, TTC39C, UGT2B11, ULK3, UNC13C, VAV3, VEPH1, VPS16, WDR38, XKR7, ZBTB12, ZBTB2, ZBTB3, ZFHX3, ZMYM6, ZMYND11, ZNF124, ZNF22,
ZNF257, ZNF438, ZNF516, ZNF519, ZNF610, ZNF737, ZNF75A

Set: HCC1143
disease: primary ductal carcinoma (Cell Line Ontology, CLO_0003630)
